# PMC5189935-pmed.1002201.s013.xlsx-HR HER2- Deletion-14Q24 3 1 ERBB2

Organism: Homo sapiens
Source: Enrichr library Rummagene kinases
Set type: gene sets mined from supplementary tables of open-access papers
Resource: https://rummagene.com/

Genes (11):
- ADCK1 (aarF domain containing kinase 1)
- AHSA1 (activator of HSP90 ATPase activity 1)
- ALKBH1 (alkB homolog 1, histone H2A dioxygenase)
- ISM2 (isthmin 2)
- NOXRED1 (NADP dependent oxidoreductase domain containing 1)
- SAMD15 (sterile alpha motif domain containing 15)
- SLIRP (SRA stem-loop interacting RNA binding protein)
- SNW1 (SNW domain containing 1)
- SPTLC2 (serine palmitoyltransferase long chain base subunit 2)
- TMED8 (transmembrane p24 trafficking protein family member 8)
- VIPAS39 (VPS33B interacting protein, apical-basolateral polarity regulator, spe-39 homolog)

Study: PMC5189935
